carbohydrate metabolic process
Rattus norvegicus, Gene Ontology annotations

The chemical reactions and pathways involving carbohydrates, any of a group of organic compounds based of the general formula Cx(H2O)y.

Identifier: GO:0005975
Synonyms: carbohydrate metabolism
Parent terms: is a primary metabolic process
Child terms with annotated genes: polysaccharide metabolic process (62); monosaccharide metabolic process (184); hexitol metabolic process (3); glycerol metabolic process (20); oligosaccharide metabolic process (43); carbohydrate biosynthetic process (108); carbohydrate catabolic process (132); pentitol metabolic process (2); D-gluconate metabolic process (1); carbohydrate phosphorylation (15); tartrate metabolic process (1)
Aspect: biological process
Evidence codes: IBA biological aspect of ancestor; IEA electronic annotation; ISO sequence orthology; ISS sequence or structural similarity

Genes annotated directly (13):
- B3gat1 (beta-1,3-glucuronyltransferase 1): involved in, IBA
- B3gat2 (beta-1,3-glucuronyltransferase 2): involved in, IBA
- Casd1 (CAS1 domain sialic acid O acetyltransferase 1): involved in, IEA; ISO
- Cs (citrate synthase): involved in, ISS; IBA; ISO
- Galm (galactose mutarotase): acts upstream of or within, ISO | involved in, IEA
- Glb1 (galactosidase, beta 1): involved in, IEA; ISO
- Gusb (glucuronidase, beta): acts upstream of or within, ISO | involved in, IEA
- Neu3 (neuraminidase 3): acts upstream of or within, ISO
- Pgghg (protein-glucosylgalactosylhydroxylysine glucosidase): involved in, IEA; IBA; ISO
- Rpe (ribulose-5-phosphate-3-epimerase): involved in, IEA; IBA; ISO
- Shpk (sedoheptulokinase): involved in, IEA; ISO
- Siae (sialic acid acetylesterase): involved in, IBA; ISO
- Tkfc (triokinase and FMN cyclase): involved in, ISO

Genes annotated directly: involved in, IEA (126):
Abo3 Gba3 Ganc Fut2 Idnk B4galt3 Sec1 B4galt6 Lancl2 Lancl3 Hyal5 Edem1 Hyal6 B4galt4 Gaa Man2a2 Chst1 Edem2 Pgm2 Man1a1 Hkdc1 Hexa Man2b2 Glt6d1 Hyal1
Hk1 Pygl B4galt7 Pgm2l1 Glt6d3 Ctbs Mgam Gba2 Mgam2 Glb1l B4galt5 Gck Manba Gk5 Abo2 Gla Klb Abo Hexd Hyal2 Gk Chst6 Gpd1l3 Chst2 Man1a2
Fbp2 Gpd1l2 Chst7 Chial1 Chst3 Fuca2 Agl Gbe1 Chid1 Fggy Chi3l3 Glb1l2 Hyal4 Pygm Slc3a1 Spam1 Chst4 Phka1 St6gal2 Chia Glt6d2 Man2a1 Gnpda1 Pgm3 Ydjc
Taldo1 Spata20 Si Ganab Phkb Glb1l3 Adpgk Hk3 Lctl Gpd1l Hexb Galk2 Renbp Hyal3 H6pd Mpi Gnpda2 Amy1 Xylb Myorg A3galt2 Fuca1 Kl Edem3 Fut1
Bin2a B4galt2 Chi3l1 Pygb Man1c1 Idua Phka2 Parg Ggta1 Treh Lancl1 Naga Gpd1 Man2c1 Pgls Man1b1 AABR07037995.1 Lct Hk2 Fbp1 Gykl1 Mogs Gk2 Chit1 Man2b1
Slc3a2

Genes annotated directly: involved in, IEA; IBA (6):
- Pgm5 (phosphoglucomutase 5)
- LOC120100609 (pancreatic alpha-amylase-like)
- LOC120100610 (pancreatic alpha-amylase-like)
- Amy2a3 (amylase 2a3)
- Pgm1 (phosphoglucomutase 1)
- LOC103689940 (pancreatic alpha-amylase-like)

Further genes annotated to more specific terms (261):
B3galt2, Fcsk, Eno3, Lep, G6pd, Pomk, ENSRNOG00000066746, Atp1a2, Onecut1, LOC134483923, Ugp2, St8sia5, Cry1, Ins2, Gdpd5, Bola3, Inppl1, St8sia3, Stbd1, Pgam2, Mfsd8, Gpi, St8sia1, Clstn3, St3gal2,
Fbn1, Prkaa1, Chst12, Angptl3, Rgn, Parp1, Pfkfb1, AABR07071101.1, Has2, Gys2, Per2, Snord35a, Wdr45, St6galnac1, AC110981.1, Nudt5, Uxs1, Nhlrc1, Pcdh12, Comt, Crtc2, Pkm, B3galt1, Bpgm, Mttp,
Gapdhs, Rb1cc1, Otogl, Hectd4, Gyg1, Atg12, Pik3r1, Atg2a, Gclc, Bcl2l13, Scp2, Myof, Galnt3, LOC246267, Tnf, D2hgdh, Serp1, Rbks, Otog, Oma1, Atg2b, Fpgt, B4galt1, Mgat2, B3galnt1,
Mir125a, Glyctk, Phkg1, Neu4, Gapdhl3, Fam3a, Oas1a, Lepr, Akr1b1, Cd101, Crem, St8sia6, Gpt2, Gapdh, Neu1, Gckr, Nans, Slc25a11, Adrb1, LOC134481589, Gdpd2, Gnptab, Lalba, Epm2a, Akt1,
Has1, Gulo, Chst9, Pklr, Pmm1, Acadm, St6galnac3, Snord33, Ppp1r3c, Cartpt, Ndst1, Adipoq, Slc23a2, Tpi1l2, Fut4, Rpia, Npc1, Cpt1a, Pfkfb2, Coq2, Slc37a4, Slc25a13, LOC120101714, Galt, Sord,
Mir423, Selenon, Aldoart2, G6pc3, Has3, Stk40, Blvra, Gsto2, Npy1r, Dhdh, Aldh1a1, Pgk1l1, Serpina12, Pgd, Fabp1, Gsk3b, Mgat1, Pfkfb4, Pgp, Ppargc1a, Snord34, Col6a1, Foxk2, Myc, Kcnj11,
Pfkfb3, Gapdhl2, St8sia2, Pgk1, Atp1a3, Got1, Chst14, Gnptg, Fut9, Aldoc, Pgam1, Pfkl, Chst8, Ext1, Gdpd3, Eno2, Hsd17b14, Mapk14, Akr1a1, Aldoa, Wipi2, Prkag2, Wipi1, Cbr2l1, Ucp2,
LOC134480667, Eno1, Tpi1l1, Enpp1, Pfkm, G6pc1, Khk, Foxk1, Igfbp1, ENSRNOG00000063421, Pfkp, Ero1a, Pkml1, LOC134480898, Neu2, LOC108352348, Pmm2, St8sia4, Slc39a14, Nisch, Kbtbd2, Gapdhl6, Pck1, Phkg2, Gys1,
Atf3, Ptges3, Tpi1, Dysf, Coq3, Gnmt, Gabarapl1, Adcy10, Ext2, Gm2a, Brat1, Chst13, Nr1d1, Atf4, Chst15, Gsto1, Tfap2b, Dcxr, Eno4, Gdpgp1, Pik3ca, St6galnac6, Gpd2, Mpdu1, Atg3,
Apod, Chst10, St3gal4, Gdpd4, Pc, Fuom, Galk1, Rbp4, Akt2, Bad, Pgk2, Errfi1, St6galnac5, Lrp5, Il6st, Sds, Usf1, AABR07028748.1, Fkrp, Hspa12a, Gale, Mir100hgl, Iapp, Aldob, Pgf,
Wdtc1, Chst11, Mdh2, Pck2, Tcf7l2, Gapdhl10, Kcnq1, Lipa, Pdx1, LOC120096209, Fabp5
